# MP:0008388 hypochromic microcytic anemia

Organism: Mus musculus
Source: Enrichr library MGI Mammalian Phenotype 2017
Set type: genes associated with a phenotype

Genes (11):
- Slc11a2 (solute carrier family 11 (proton-coupled divalent metal ion transporters), member 2)
- Kcne2 (potassium voltage-gated channel, Isk-related subfamily, gene 2)
- Picalm (phosphatidylinositol binding clathrin assembly protein)
- Hba (hemoglobin alpha chain complex)
- Atp4a (ATPase, H+/K+ exchanging, gastric, alpha polypeptide)
- Tfrc (transferrin receptor)
- Uros (uroporphyrinogen III synthase)
- Nckap1l (NCK associated protein 1 like)
- Slc40a1 (solute carrier family 40 (iron-regulated transporter), member 1)
- Steap3 (STEAP family member 3)
- Hbb-b1 (hemoglobin, beta adult major chain)
